CUX1 (cut like homeobox 1)
Homo sapiens, ChEA3 tissue library, prostate

Content: genes co-expressed with the factor in samples of this tissue

Co-expressed genes (300):
GIGYF1, DOCK6, FYCO1, ABR, LENG8, RBM33, SIPA1L3, CALCOCO1, KMT2B, MED12, NCOR2, DLGAP4, MECP2, EP300, TNRC18, PILRB, MAU2, HGSNAT, FOXP4, NISCH, EVC, EP400, ZHX2, MYO9B, TRRAP,
SMARCC2, ZZEF1, SGSM2, PPP1R12C, STAT2, PTPRS, SYMPK, HIPK2, SEC16A, ZBTB4, CREBBP, FAM193A, DNAH1, TUBGCP6, BRD4, RREB1, LRP1, TSC1, TRAPPC12, ZMIZ2, WNK4, TRIM56, CICP14, ZNF862, ASXL1,
NCOA6, ZMYM3, MZF1, ADD1, BRPF3, KMT2D, COL18A1, MYO15B, TNS1, SGSH, PLXNA3, PRR12, FNBP1, ATP9A, SPTAN1, KANK2, FAM120B, NSUN5P1, MTMR3, MEGF8, KMT2C, SETD1B, SNED1, CYTH2, ATF6B,
MLLT6, EHMT1, STAG3L5P, DIP2A, DMPK, CHD3, INSR, SLC23A2, GABBR1, SPDYE16, BICRA, MBD6, SRRM2, SNRNP70, SPEG, LAMB2, NOL4L, ADCY6, MAML3, TNRC6C, SETD5, CDK13, PPP1R13B, DTX2P1, KDM5D,
LRCH3, TTLL3, TRANK1, TP53BP1, EXOC7, SIN3B, SAMD4B, TNRC6B, ZSCAN18, ATXN7L1, AFF1, SHANK2, SETBP1, AP5Z1, PDLIM7, COL4A2, CHD6, DCAF5, SLC22A23, CUL9, SEMA4D, SUGP2, HECTD4, SEMA4C, RTEL1-TNFRSF6B,
RNF213, TGOLN2, PNPLA7, MLXIP, AFDN, WHRN, PLXNB1, CREB3L2, WDFY3, BOC, TNS2, SRCAP, COL5A3, DNMT3A, PSD4, STAG3L3, CBFA2T2, TACC2, TBC1D17, MYO1F, PLIN4, SON, KIF13B, DOP1B, PACS1,
SYNE1, ARID1B, TAPBP, ELN, MTCL2, PTOV1, PPP6R2, PLEKHM1P1, ZNF444, PDGFRB, HDAC4, POLR2J3, KANSL1, ADAM33, BCORL1, ATXN2, PHF21A, SLC27A1, GPATCH8, MAPK8IP3, BAZ2A, DENND3, RALGPS1, CCDC92, DMWD,
PROB1, TSPOAP1, PARD3B, RBFOX2, ZNF7, STAT6, TRPM4, KATNIP, ZFYVE26, KDM4B, PLEKHG2, CABIN1, PIP5K1C, DGKD, CBX7, KMT2E, IQSEC1, ZNF462, ZMIZ1, MAP4, SLC37A1, TEP1, STAG3L1, AKNA, SPTBN1,
ZNF767P, SYNGAP1, SMG6, TSC2, MAP3K12, PHYKPL, ADCY5, SIK2, TTYH3, WDR27, TSNARE1, ADGRA2, ATXN1, GTF2IRD2B, ZNF618, FOXK1, PRKAG2, ZKSCAN1, NCOR1, KIAA1755, SLC9A8, ABL1, LRCH4, SHANK3, ERBB2,
LTBP4, L3MBTL1, BLTP1, ATN1, SFSWAP, RP11-274B21.4, HIC1, GARRE1, BPTF, NFIC, TMEM94, PALM, BCAM, NUMA1, FHIP2B, ANKS1A, GLI3, HSF4, MYLK, CLASP1, GLG1, NPIPA1, TJAP1, BAHCC1, MAVS,
PKD1, AP1G2, ZNF469, MAGI1, CUX2, ZNF318, EXD3, VPS53, TULP4, FLNA, HDAC7, ZNF423, FAM193B, SIK3, JPH2, TCF25, KAT6A, SYT7, PDZRN3, PKD1P6, GAK, STX16, KMT2A, CSAD, SLC25A42,
SMTN, FBLN1, RP11-188C12.2, MAN2C1, CYTH1, TET3, CEP164, LTBP3, ZNF827, SYNPO, TOM1L2, MARF1, KANSL3, TIMP2, RBPMS, ZNF236, MGRN1, PHKA2, UTRN, EP400P1, PBX2, TTC3, TMC4, IGFBP5, MAML1
